Organism: Homo sapiens
Source: Rat Genome Database disease ontology annotations
Evidence codes: EXP inferred from experiment; IAGP association of genotype and phenotype; IDA direct assay; IEP expression pattern; IMP mutant phenotype; TAS traceable author statement

Genes annotated directly (63):
- ABCA1 (ATP binding cassette subfamily A member 1): EXP from CTD PMID:32929351
- AKT1 (AKT serine/threonine kinase 1): EXP from CTD PMID:12556562
- AQP9 (aquaporin 9): EXP from CTD PMID:23563754
- ASXL1 (ASXL transcriptional regulator 1): EXP from CTD PMID:26285909
- BIRC5 (baculoviral IAP repeat containing 5): EXP from CTD PMID:27770503
- CD44 (CD44 molecule (IN blood group)): EXP from CTD PMID:16208414
- CDKN2B (cyclin dependent kinase inhibitor 2B): disease progression, IDA PMID:12750706
- CEBPA (CCAAT enhancer binding protein alpha): EXP from CTD PMID:16788101
- CEBPE (CCAAT enhancer binding protein epsilon): EXP from CTD PMID:16788101
- COL6A3 (collagen type VI alpha 3 chain): IAGP from ClinVar PMID:20301676
- DAPK2 (death associated protein kinase 2): EXP from CTD PMID:28978663
- DEFA3 (defensin alpha 3): EXP from CTD PMID:16019513
- DHCR7 (7-dehydrocholesterol reductase): EXP from CTD PMID:32929351
- DNMT3A (DNA methyltransferase 3 alpha): EXP from CTD PMID:26285909
- F3 (coagulation factor III, tissue factor): EXP from CTD PMID:16206674; IEP PMID:10726043
- FLT3 (fms related receptor tyrosine kinase 3): EXP from CTD PMID:17454189
- FNDC3B (fibronectin type III domain containing 3B): EXP from CTD PMID:28314734
- GLI1 (GLI family zinc finger 1): EXP from CTD PMID:23867347
- GLI2 (GLI family zinc finger 2): EXP from CTD PMID:23867347
- GPHN (gephyrin): EXP from CTD PMID:32929351
- GSTT1 (glutathione S-transferase theta 1): susceptibility, IAGP PMID:21875282
- IDH1 (isocitrate dehydrogenase (NADP(+)) 1): EXP from CTD PMID:26285909
- IDH2 (isocitrate dehydrogenase (NADP(+)) 2): EXP from CTD PMID:26285909
- IFNG (interferon gamma): EXP from CTD PMID:22617429
- IL17A (interleukin 17A): EXP from CTD PMID:22617429
- IRF2BP2 (interferon regulatory factor 2 binding protein 2): EXP from CTD PMID:25583766
- ITGAL (integrin subunit alpha L): EXP from CTD PMID:16764927
- ITGAM (integrin subunit alpha M): EXP from CTD PMID:16764927
- ITGAX (integrin subunit alpha X): EXP from CTD PMID:16764927
- ITGB2 (integrin subunit beta 2): EXP from CTD PMID:16764927
- KIT (KIT proto-oncogene, receptor tyrosine kinase): EXP from CTD PMID:26285909
- KMT2E (lysine methyltransferase 2E (inactive)): severity, IEP PMID:24796963
- LAT2 (linker for activation of T cells family member 2): EXP from CTD PMID:32587277
- LEP (leptin): EXP from CTD PMID:32929351
- LTC4S (leukotriene C4 synthase): EXP from CTD PMID:32929351
- ME1 (malic enzyme 1): EXP from CTD PMID:32929351
- MIR15A (microRNA 15a): EXP from CTD PMID:21056550
- MIR16-1 (microRNA 16-1): EXP from CTD PMID:21056550
- MSH2 (mutS homolog 2): IAGP from ClinVar PMID:25741868
- MTARC2 (mitochondrial amidoxime reducing component 2): EXP from CTD PMID:32929351
- MYC (MYC proto-oncogene, bHLH transcription factor): IEP PMID:21059853 | onset, IMP PMID:21059853
- NCAM1 (neural cell adhesion molecule 1): disease progression, IEP PMID:24296270
- NPM1 (nucleophosmin 1): EXP from CTD PMID:14508522; TAS PMID:15659732
- NRAS (NRAS proto-oncogene, GTPase): EXP from CTD PMID:26285909
- PLAT (plasminogen activator, tissue type): IEP PMID:10861807
- PML (PML nuclear body scaffold): EXP from CTD PMID:10742073; IMP PMID:9122233
- PPARG (peroxisome proliferator activated receptor gamma): EXP from CTD PMID:32929351
- PRAME (PRAME nuclear receptor transcriptional regulator): severity, IEP PMID:18815192
- PRKAR1A (protein kinase cAMP-dependent type I regulatory subunit alpha): EXP from CTD PMID:17712046
- PTPN11 (protein tyrosine phosphatase non-receptor type 11): EXP from CTD PMID:32417439
- RAP1GAP (RAP1 GTPase activating protein): EXP from CTD PMID:22614916
- RARA (retinoic acid receptor alpha): EXP from CTD PMID:10742073; IAGP from OMIM; TAS PMID:15659732
- RETN (resistin): EXP from CTD PMID:32929351
- ROCK1 (Rho associated coiled-coil containing protein kinase 1): EXP from CTD PMID:32417439
- SLIT2 (slit guidance ligand 2): EXP from CTD PMID:33120864
- SMO (smoothened, frizzled class receptor): EXP from CTD PMID:23867347
- TET2 (tet methylcytosine dioxygenase 2): EXP from CTD PMID:26285909
- THBD (thrombomodulin): EXP from CTD PMID:16206674
- TMEM127 (transmembrane protein 127): IAGP from ClinVar PMID:25741868
- TOP2A (DNA topoisomerase II alpha): IAGP from ClinVar
- TRIB3 (tribbles pseudokinase 3): EXP from CTD PMID:32929351
- WT1 (WT1 transcription factor): EXP from CTD PMID:26285909
- ZBTB16 (zinc finger and BTB domain containing 16): EXP from CTD PMID:23208507; IAGP PMID:8387545

Disease: acute promyelocytic leukemia
An acute myeloid leukemia characterized by accumulation of promyelocytes in the bone marrow and by a translocation between chromosomes 15 and 17.
Identifier: DOID:0060318
Synonyms: acute myeloblastic leukaemia type 3; acute myeloblastic leukemia type 3; acute myeloid leukaemia M3; acute myeloid leukemia, M3; acute promyelocytic leukaemia; acute promyelocytic leukemias
Parent terms: is a acute myeloid leukemia
Child terms with annotated genes: acute promyelocytic leukemia with PLZF/RARA (1)
